Organism: Homo sapiens
Source: miEAA, GO Annotations mature

microRNAs (2):
hsa-miR-103a-3p hsa-miR-107

microRNA set: positive regulation of gluconeogenesis (GO:0045722)
